Gene list: PIP2(20:3(5Z,8Z,11Z)/18:1(9Z))
Species: Homo sapiens
Database: Harmonizome dataset HMDB Metabolites of Enzymes
Link: http://www.hmdb.ca/metabolites/HMDB10125
Set type: metabolite
Association: protein-metabolite associations by manual literature curation
Measurement: association by literature curation

Genes (80):
ACAP1, ASAP1, ATP10A, ATP10B, ATP10D, ATP11A, ATP11B, ATP11C, ATP8A1, ATP8A2, ATP8B1, ATP8B2, ATP8B3, ATP8B4, ATP9A, CAVIN2, INPP5D, INPPL1, PIGA, PIGB, PIGC, PIGF, PIGG, PIGH, PIGL,
PIGM, PIGN, PIGO, PIGQ, PIGS, PIGT, PIGU, PIGV, PIGW, PIGX, PIGY, PIGZ, PIK3C3, PIK3CA, PIK3CB, PIK3CD, PIK3CG, PIP4P1, PIP4P2, PISD, PITPNA, PITPNB, PITPNC1, PITPNM1, PITPNM2,
PITPNM3, PLA1A, PLCB1, PLCB2, PLCB3, PLCB4, PLCD1, PLCD3, PLCD4, PLCE1, PLCG1, PLCG2, PLCH1, PLCH2, PLCXD1, PLCXD2, PLCXD3, PLCZ1, PLEKHA8, PLSCR1, PLSCR2, PLSCR3, PLSCR4, PLSCR5, PLTP,
PREX1, PTDSS1, PTDSS2, PTEN, TPTE2
